endonuclease activity (GO:0004519)
Caenorhabditis elegans, WormEnrichr library GO Molecular Function 2018

Set type: genes annotated to a Gene Ontology molecular function

Genes (18):
- ire-1 (Serine/threonine-protein kinase;non-specific serine/threonine protein kinase)
- rad-51 (DNA repair protein RAD51 homolog)
- mre-11 (Double-strand break repair protein mre-11)
- cpsf-3 (Cleavage and polyadenylation specificity factor subunit 3)
- C46G7.1 (Ribonuclease kappa)
- nuc-1 (Deoxyribonuclease-2)
- endu-1 (Endoribonuclease endu-1)
- lem-3 (Ankyrin repeat and LEM domain-containing protein 1 homolog)
- Y53F4B.39 (Beta-lactamase-like protein 2 homolog)
- rde-8 (RNase NYN domain-containing protein)
- ZK1127.5 (putative RNA 3'-terminal phosphate cyclase-like protein)
- dis-3 (putative exosome complex exonuclease RRP44)
- crn-4 (3'-5' exonuclease crn-4)
- endu-2 (EndoU domain-containing protein)
- rnst-2 (Ribonuclease T2 protein rnst-2)
- cps-6 (Endonuclease G, mitochondrial)
- F49C12.12 (DUF1648 domain-containing protein;Ribonuclease kappa)
- nobh-1 (RNA-binding protein NOB1)
